# Tricho-dento-osseous syndrome

Organism: Homo sapiens
Source: Orphanet rare diseases and associated genes

Tricho-dento-osseous dysplasia (TDO) belongs to the ectodermal dysplasias and is characterised by curly/kinky hair at birth, enamel hypoplasia with discolouration and molar taurodontism, increased overall bone mineral density (BMD) and increased thickness of the cortical bones of the skull.

Associated genes (1):
- DLX3 (distal-less homeobox 3): disease-causing germline mutation(s) (loss of function), PMID:18492670 PMID:22969805

Identifier: ORPHA:3352
Parent terms: is a Primary bone dysplasia with increased bone density; is a Ectodermal dysplasia syndrome; is a Malformation syndrome with odontal and/or periodontal component; is a Syndromic hair shaft abnormality; is a Genetic malformation syndrome with odontal and/or periodontal component
